cellular respiration (GO:0045333)
Homo sapiens, miEAA, GO Annotations indirect mature

microRNAs (648):
hsa-let-7a-2-3p, hsa-let-7a-5p, hsa-let-7b-5p, hsa-let-7c-3p, hsa-let-7c-5p, hsa-let-7d-5p, hsa-let-7e-5p, hsa-let-7f-5p, hsa-let-7g-3p, hsa-let-7g-5p, hsa-let-7i-5p, hsa-miR-1-3p, hsa-miR-100-5p, hsa-miR-101-3p, hsa-miR-105-5p, hsa-miR-106a-5p, hsa-miR-106b-3p, hsa-miR-106b-5p, hsa-miR-10a-5p, hsa-miR-10b-5p, hsa-miR-1180-3p, hsa-miR-1200, hsa-miR-1207-3p, hsa-miR-1207-5p, hsa-miR-1224-3p,
hsa-miR-1227-3p, hsa-miR-1228-3p, hsa-miR-122b-3p, hsa-miR-122b-5p, hsa-miR-1234-3p, hsa-miR-124-3p, hsa-miR-1244, hsa-miR-1245b-3p, hsa-miR-1247-3p, hsa-miR-1252-3p, hsa-miR-125a-3p, hsa-miR-125b-5p, hsa-miR-1272, hsa-miR-1273h-3p, hsa-miR-1273h-5p, hsa-miR-1277-5p, hsa-miR-1285-3p, hsa-miR-1288-5p, hsa-miR-129-5p, hsa-miR-1296-5p, hsa-miR-1297, hsa-miR-1301-3p, hsa-miR-1304-3p, hsa-miR-1305, hsa-miR-1306-5p,
hsa-miR-130a-3p, hsa-miR-130b-3p, hsa-miR-130b-5p, hsa-miR-134-5p, hsa-miR-1343-3p, hsa-miR-1343-5p, hsa-miR-135a-5p, hsa-miR-135b-5p, hsa-miR-136-5p, hsa-miR-137-3p, hsa-miR-139-3p, hsa-miR-140-5p, hsa-miR-141-3p, hsa-miR-142-3p, hsa-miR-143-3p, hsa-miR-143-5p, hsa-miR-145-5p, hsa-miR-1468-5p, hsa-miR-146a-5p, hsa-miR-146b-3p, hsa-miR-146b-5p, hsa-miR-147a, hsa-miR-147b-3p, hsa-miR-148a-3p, hsa-miR-148b-3p,
hsa-miR-149-3p, hsa-miR-149-5p, hsa-miR-150-5p, hsa-miR-151a-5p, hsa-miR-153-3p, hsa-miR-155-5p, hsa-miR-1587, hsa-miR-15a-3p, hsa-miR-16-1-3p, hsa-miR-16-5p, hsa-miR-17-5p, hsa-miR-1827, hsa-miR-183-5p, hsa-miR-186-3p, hsa-miR-186-5p, hsa-miR-18a-5p, hsa-miR-18b-5p, hsa-miR-1908-5p, hsa-miR-190a-3p, hsa-miR-1910-3p, hsa-miR-1915-3p, hsa-miR-192-5p, hsa-miR-193b-3p, hsa-miR-193b-5p, hsa-miR-196a-3p,
hsa-miR-196a-5p, hsa-miR-196b-3p, hsa-miR-196b-5p, hsa-miR-197-3p, hsa-miR-1976, hsa-miR-199a-5p, hsa-miR-199b-5p, hsa-miR-19a-5p, hsa-miR-19b-1-5p, hsa-miR-19b-2-5p, hsa-miR-200a-3p, hsa-miR-202-3p, hsa-miR-204-5p, hsa-miR-205-5p, hsa-miR-2052, hsa-miR-206, hsa-miR-20a-3p, hsa-miR-20a-5p, hsa-miR-20b-5p, hsa-miR-21-3p, hsa-miR-21-5p, hsa-miR-210-3p, hsa-miR-211-5p, hsa-miR-2113, hsa-miR-2116-3p,
hsa-miR-212-5p, hsa-miR-214-5p, hsa-miR-215-5p, hsa-miR-218-5p, hsa-miR-22-3p, hsa-miR-221-3p, hsa-miR-223-5p, hsa-miR-224-5p, hsa-miR-2392, hsa-miR-23a-3p, hsa-miR-23a-5p, hsa-miR-23b-3p, hsa-miR-23b-5p, hsa-miR-24-3p, hsa-miR-2467-3p, hsa-miR-26a-5p, hsa-miR-26b-3p, hsa-miR-26b-5p, hsa-miR-27b-5p, hsa-miR-28-3p, hsa-miR-2861, hsa-miR-296-3p, hsa-miR-298, hsa-miR-29a-3p, hsa-miR-300,
hsa-miR-301a-3p, hsa-miR-301b-3p, hsa-miR-302a-3p, hsa-miR-302b-3p, hsa-miR-302c-3p, hsa-miR-302d-3p, hsa-miR-302e, hsa-miR-3064-3p, hsa-miR-30b-3p, hsa-miR-30c-1-3p, hsa-miR-30c-2-3p, hsa-miR-30c-5p, hsa-miR-30e-5p, hsa-miR-3118, hsa-miR-3120-3p, hsa-miR-3122, hsa-miR-3124-3p, hsa-miR-3125, hsa-miR-3133, hsa-miR-3145-5p, hsa-miR-3146, hsa-miR-3148, hsa-miR-3150b-3p, hsa-miR-3154, hsa-miR-3155a,
hsa-miR-3155b, hsa-miR-3160-3p, hsa-miR-3170, hsa-miR-3173-5p, hsa-miR-3176, hsa-miR-3179, hsa-miR-3187-3p, hsa-miR-3187-5p, hsa-miR-3190-5p, hsa-miR-3192-3p, hsa-miR-3197, hsa-miR-32-3p, hsa-miR-3202, hsa-miR-320a-3p, hsa-miR-320b, hsa-miR-320c, hsa-miR-324-3p, hsa-miR-324-5p, hsa-miR-329-3p, hsa-miR-331-3p, hsa-miR-335-5p, hsa-miR-339-5p, hsa-miR-33b-3p, hsa-miR-340-3p, hsa-miR-342-5p,
hsa-miR-345-3p, hsa-miR-34a-5p, hsa-miR-34b-3p, hsa-miR-3605-5p, hsa-miR-3606-3p, hsa-miR-361-5p, hsa-miR-3614-5p, hsa-miR-362-3p, hsa-miR-3620-5p, hsa-miR-3622a-3p, hsa-miR-3622b-3p, hsa-miR-3646, hsa-miR-3652, hsa-miR-3658, hsa-miR-3663-5p, hsa-miR-3664-3p, hsa-miR-3666, hsa-miR-3667-5p, hsa-miR-3671, hsa-miR-3678-3p, hsa-miR-3682-5p, hsa-miR-3686, hsa-miR-3688-3p, hsa-miR-3689a-3p, hsa-miR-3689b-3p,
hsa-miR-3689c, hsa-miR-3689d, hsa-miR-369-5p, hsa-miR-3713, hsa-miR-371a-3p, hsa-miR-371a-5p, hsa-miR-371b-3p, hsa-miR-371b-5p, hsa-miR-372-3p, hsa-miR-372-5p, hsa-miR-373-3p, hsa-miR-373-5p, hsa-miR-374b-3p, hsa-miR-377-5p, hsa-miR-378a-5p, hsa-miR-378g, hsa-miR-381-3p, hsa-miR-382-3p, hsa-miR-3913-3p, hsa-miR-3913-5p, hsa-miR-3915, hsa-miR-3916, hsa-miR-3918, hsa-miR-3922-3p, hsa-miR-3926,
hsa-miR-3928-3p, hsa-miR-3929, hsa-miR-3934-5p, hsa-miR-3938, hsa-miR-3941, hsa-miR-3974, hsa-miR-3978, hsa-miR-411-5p, hsa-miR-421, hsa-miR-423-3p, hsa-miR-423-5p, hsa-miR-425-3p, hsa-miR-425-5p, hsa-miR-4255, hsa-miR-4266, hsa-miR-4267, hsa-miR-4279, hsa-miR-4284, hsa-miR-4295, hsa-miR-4310, hsa-miR-4311, hsa-miR-4312, hsa-miR-432-5p, hsa-miR-433-3p, hsa-miR-4330,
hsa-miR-4424, hsa-miR-4428, hsa-miR-4430, hsa-miR-4435, hsa-miR-4455, hsa-miR-4456, hsa-miR-4458, hsa-miR-4463, hsa-miR-4465, hsa-miR-4473, hsa-miR-4474-3p, hsa-miR-4478, hsa-miR-448, hsa-miR-4480, hsa-miR-4492, hsa-miR-4493, hsa-miR-4498, hsa-miR-449c-3p, hsa-miR-4500, hsa-miR-4501, hsa-miR-4502, hsa-miR-4505, hsa-miR-450a-1-3p, hsa-miR-4511, hsa-miR-4512,
hsa-miR-4524a-3p, hsa-miR-4524a-5p, hsa-miR-4524b-3p, hsa-miR-4524b-5p, hsa-miR-4533, hsa-miR-454-3p, hsa-miR-455-3p, hsa-miR-455-5p, hsa-miR-4641, hsa-miR-4649-3p, hsa-miR-4651, hsa-miR-4656, hsa-miR-4659a-3p, hsa-miR-4659a-5p, hsa-miR-4659b-3p, hsa-miR-4659b-5p, hsa-miR-466, hsa-miR-4661-3p, hsa-miR-4664-5p, hsa-miR-4668-5p, hsa-miR-4670-3p, hsa-miR-4671-3p, hsa-miR-4672, hsa-miR-4675, hsa-miR-4676-5p,
hsa-miR-4685-5p, hsa-miR-4689, hsa-miR-4690-5p, hsa-miR-4695-5p, hsa-miR-4701-5p, hsa-miR-4707-5p, hsa-miR-4708-5p, hsa-miR-4710, hsa-miR-4713-5p, hsa-miR-4715-3p, hsa-miR-4716-5p, hsa-miR-4717-3p, hsa-miR-4717-5p, hsa-miR-4719, hsa-miR-4720-3p, hsa-miR-4722-3p, hsa-miR-4722-5p, hsa-miR-4726-3p, hsa-miR-4728-5p, hsa-miR-4731-5p, hsa-miR-4735-5p, hsa-miR-4741, hsa-miR-4742-3p, hsa-miR-4747-5p, hsa-miR-4753-3p,
hsa-miR-4755-3p, hsa-miR-4755-5p, hsa-miR-4757-5p, hsa-miR-4762-3p, hsa-miR-4763-3p, hsa-miR-4768-3p, hsa-miR-4770, hsa-miR-4772-3p, hsa-miR-4775, hsa-miR-4776-3p, hsa-miR-4777-3p, hsa-miR-4778-5p, hsa-miR-4779, hsa-miR-4781-3p, hsa-miR-4784, hsa-miR-4786-5p, hsa-miR-4789-3p, hsa-miR-4789-5p, hsa-miR-4793-3p, hsa-miR-4793-5p, hsa-miR-4794, hsa-miR-484, hsa-miR-485-3p, hsa-miR-485-5p, hsa-miR-493-5p,
hsa-miR-494-3p, hsa-miR-498-5p, hsa-miR-499a-3p, hsa-miR-499b-3p, hsa-miR-5001-5p, hsa-miR-5003-3p, hsa-miR-5004-5p, hsa-miR-5006-3p, hsa-miR-501-5p, hsa-miR-5011-5p, hsa-miR-505-5p, hsa-miR-508-5p, hsa-miR-5089-5p, hsa-miR-5093, hsa-miR-510-5p, hsa-miR-512-3p, hsa-miR-513a-3p, hsa-miR-513c-3p, hsa-miR-513c-5p, hsa-miR-514b-5p, hsa-miR-515-3p, hsa-miR-515-5p, hsa-miR-5189-5p, hsa-miR-5195-5p, hsa-miR-5196-3p,
hsa-miR-5196-5p, hsa-miR-5197-3p, hsa-miR-519a-3p, hsa-miR-519b-3p, hsa-miR-519c-3p, hsa-miR-519d-3p, hsa-miR-519e-3p, hsa-miR-519e-5p, hsa-miR-520a-3p, hsa-miR-520b-3p, hsa-miR-520c-3p, hsa-miR-520d-3p, hsa-miR-520e-3p, hsa-miR-520g-3p, hsa-miR-520h, hsa-miR-526b-3p, hsa-miR-532-3p, hsa-miR-544b, hsa-miR-548aa, hsa-miR-548ao-3p, hsa-miR-548ao-5p, hsa-miR-548ap-3p, hsa-miR-548as-3p, hsa-miR-548at-3p, hsa-miR-548ax,
hsa-miR-548ay-3p, hsa-miR-548b-3p, hsa-miR-548g-3p, hsa-miR-548s, hsa-miR-548t-3p, hsa-miR-550a-5p, hsa-miR-552-3p, hsa-miR-552-5p, hsa-miR-5571-5p, hsa-miR-5579-3p, hsa-miR-5580-3p, hsa-miR-5585-3p, hsa-miR-5587-5p, hsa-miR-5589-5p, hsa-miR-5590-5p, hsa-miR-569, hsa-miR-5693, hsa-miR-5694, hsa-miR-5697, hsa-miR-5701, hsa-miR-5704, hsa-miR-574-5p, hsa-miR-575, hsa-miR-576-3p, hsa-miR-5787,
hsa-miR-579-3p, hsa-miR-588, hsa-miR-590-3p, hsa-miR-590-5p, hsa-miR-592, hsa-miR-597-5p, hsa-miR-603, hsa-miR-605-3p, hsa-miR-605-5p, hsa-miR-6072, hsa-miR-6076, hsa-miR-6077, hsa-miR-6079, hsa-miR-608, hsa-miR-6083, hsa-miR-6086, hsa-miR-6088, hsa-miR-6089, hsa-miR-609, hsa-miR-612, hsa-miR-6124, hsa-miR-6126, hsa-miR-6128, hsa-miR-613, hsa-miR-6131,
hsa-miR-6132, hsa-miR-6134, hsa-miR-615-3p, hsa-miR-616-5p, hsa-miR-6165, hsa-miR-619-3p, hsa-miR-619-5p, hsa-miR-621, hsa-miR-622, hsa-miR-623, hsa-miR-627-3p, hsa-miR-627-5p, hsa-miR-628-3p, hsa-miR-629-3p, hsa-miR-638, hsa-miR-640, hsa-miR-6506-5p, hsa-miR-651-5p, hsa-miR-6510-5p, hsa-miR-6511a-5p, hsa-miR-6511b-5p, hsa-miR-6512-3p, hsa-miR-6513-5p, hsa-miR-6514-3p, hsa-miR-6516-5p,
hsa-miR-652-3p, hsa-miR-654-3p, hsa-miR-661, hsa-miR-664a-5p, hsa-miR-664b-3p, hsa-miR-665, hsa-miR-671-5p, hsa-miR-6720-5p, hsa-miR-6722-5p, hsa-miR-6727-3p, hsa-miR-6728-3p, hsa-miR-6731-5p, hsa-miR-6732-3p, hsa-miR-6737-5p, hsa-miR-6742-3p, hsa-miR-6744-3p, hsa-miR-6747-3p, hsa-miR-6747-5p, hsa-miR-6757-3p, hsa-miR-6757-5p, hsa-miR-6764-5p, hsa-miR-6765-3p, hsa-miR-6765-5p, hsa-miR-6771-3p, hsa-miR-6772-5p,
hsa-miR-6776-5p, hsa-miR-6778-3p, hsa-miR-6779-5p, hsa-miR-6780a-5p, hsa-miR-6783-3p, hsa-miR-6785-5p, hsa-miR-6788-5p, hsa-miR-6790-3p, hsa-miR-6793-3p, hsa-miR-6797-3p, hsa-miR-6799-3p, hsa-miR-6799-5p, hsa-miR-6801-5p, hsa-miR-6807-5p, hsa-miR-6808-3p, hsa-miR-6808-5p, hsa-miR-6809-3p, hsa-miR-6811-3p, hsa-miR-6811-5p, hsa-miR-6812-5p, hsa-miR-6814-5p, hsa-miR-6819-3p, hsa-miR-6819-5p, hsa-miR-6821-3p, hsa-miR-6825-5p,
hsa-miR-6827-3p, hsa-miR-6827-5p, hsa-miR-6828-5p, hsa-miR-6829-5p, hsa-miR-6832-3p, hsa-miR-6832-5p, hsa-miR-6836-5p, hsa-miR-6837-5p, hsa-miR-6840-3p, hsa-miR-6843-3p, hsa-miR-6846-3p, hsa-miR-6847-3p, hsa-miR-6847-5p, hsa-miR-6848-3p, hsa-miR-6849-3p, hsa-miR-6851-5p, hsa-miR-6852-5p, hsa-miR-6855-5p, hsa-miR-6858-5p, hsa-miR-6859-5p, hsa-miR-6860, hsa-miR-6864-5p, hsa-miR-6867-5p, hsa-miR-6869-5p, hsa-miR-6870-3p,
hsa-miR-6871-5p, hsa-miR-6877-3p, hsa-miR-6878-3p, hsa-miR-6878-5p, hsa-miR-6880-5p, hsa-miR-6882-5p, hsa-miR-6883-5p, hsa-miR-6884-5p, hsa-miR-6888-5p, hsa-miR-6890-3p, hsa-miR-6890-5p, hsa-miR-6891-3p, hsa-miR-6893-5p, hsa-miR-6894-5p, hsa-miR-7-5p, hsa-miR-708-5p, hsa-miR-7106-5p, hsa-miR-7107-5p, hsa-miR-7113-5p, hsa-miR-7151-3p, hsa-miR-7153-3p, hsa-miR-7154-3p, hsa-miR-7155-5p, hsa-miR-7157-5p, hsa-miR-7160-5p,
hsa-miR-7162-3p, hsa-miR-744-5p, hsa-miR-7515, hsa-miR-760, hsa-miR-762, hsa-miR-764, hsa-miR-766-3p, hsa-miR-769-5p, hsa-miR-7703, hsa-miR-7705, hsa-miR-7847-3p, hsa-miR-7850-5p, hsa-miR-7851-3p, hsa-miR-7853-5p, hsa-miR-7854-3p, hsa-miR-7855-5p, hsa-miR-7973, hsa-miR-7976, hsa-miR-7977, hsa-miR-802, hsa-miR-8055, hsa-miR-8057, hsa-miR-8064, hsa-miR-8081, hsa-miR-8085,
hsa-miR-8086, hsa-miR-8485, hsa-miR-874-3p, hsa-miR-877-3p, hsa-miR-887-5p, hsa-miR-890, hsa-miR-891b, hsa-miR-892a, hsa-miR-924, hsa-miR-92a-3p, hsa-miR-92b-3p, hsa-miR-93-3p, hsa-miR-93-5p, hsa-miR-937-5p, hsa-miR-939-3p, hsa-miR-939-5p, hsa-miR-940, hsa-miR-942-5p, hsa-miR-9500, hsa-miR-96-3p, hsa-miR-98-5p, hsa-miR-99a-5p, hsa-miR-99b-3p
